# OVARIOLEUKODYSTROPHY

Organism: Homo sapiens
Source: DisGeNET, curated associations
Class: Disease or Syndrome

Associated genes (6):
- EIF2B5 (eukaryotic translation initiation factor 2B subunit epsilon): score 0.81; CTD, ORPHANET; 2 papers
- EIF2B4 (eukaryotic translation initiation factor 2B subunit delta): score 0.74; CTD, ORPHANET; 2 papers
- EIF2B2 (eukaryotic translation initiation factor 2B subunit beta): score 0.64; CTD, ORPHANET; 2 papers
- EIF2B1 (eukaryotic translation initiation factor 2B subunit alpha): score 0.55; CTD, ORPHANET; 1 papers
- EIF2B3 (eukaryotic translation initiation factor 2B subunit gamma): score 0.50; CTD, ORPHANET; 1 papers
- AARS2 (alanyl-tRNA synthetase 2, mitochondrial): score 0.32; ORPHANET; 1 papers

UMLS: C1847967
